Organism: Homo sapiens
Source: GTRD 20.06 (part 4 of 9)
Method: at least one ChIP-seq meta-cluster of the factor in the promoter, -1000 to +100 bp from the transcription start site

Bound genes, continued:
HIP1R, GLRX5, ENSG00000225975, PDLIM4, HSD17B12, ATG3, PAPLN, LIMA1, ENSG00000249986, ENSG00000233705, LOC124906712, RNU2-6P, ENSG00000229407, CPLANE1, ARHGAP27, MIR3675, RPS2P37, ABHD8, UBE2F-SCLY, MIR6842, TTLL13, ENSG00000233644, TEP1, SUV39H1, MAML2,
RNF32-AS1, LINC01425, AL353801.1, TMEM59L, BRAT1, TSPEAR, UBE2E2, AC008040.5, HOXA13, TAP1, DENND6B, NAF1, UQCR10, GLT1D1, DNAJC25-GNG10, ENSG00000250938, LRRC2-AS1, ZNF221, SLCO5A1-AS1, ZNF696, MLLT6, CST9L, BCRP8, MST1L, BTG3,
AKAIN1, H1-2, ENSG00000268790, GACAT2, FAM21EP, AC013726.1, SLC13A3, ENSG00000256343, ENSG00000215464, SPAG6, PTDSS2, ENSG00000234491, HMGB1P50, TUFT1, PRRC2B, PMS2P4, CDK13, LCK, CBFA2T2, ZNF282, CDH8, MIS12, CDHR2, H2BC4, AC027031.1,
ZBTB1, NEIL3, ENSG00000253120, AC104982.2, VASN, ENSG00000257847, MYRF, STAT2, ENSG00000270336, SEC61A2, AC099811.4, AC004471.1, ENSG00000230187, ACP7, ENSG00000277324, ENSG00000279423, NCAN, RNF14, MAX-AS1, SLC35G1, CPNE1, IQCB1, RNU6-1337P, AC021506.1, FAM217B,
RPL21P9, BMI1, AC025287.2, DNAJA2, TLCD4, RNF39, CHTF8, LRIF1, VAV1, MTND1P15, JPH4, SCAF1, TAGAP-AS1, PMS1, NDUFAB1, TAS2R15P, CLMP, LYRM9, FAM114A1, ENSG00000228952, NSL1, OR5AN1, GNAT2, SIRPB3P, RPL35AP,
RNU1-16P, ENSG00000257129, NDUFV2, AC012442.2, CEP128, BTBD2, ACSM1, AC005154.4, RN7SKP183, CFLAR, LOC124901635, EOLA2, FAIM2, CCER2, ENSG00000234689, F10, ABCA13, ENSG00000271333, P2RX4, MBTD1, SPEF2, SDE2, CDH20, LDB1, KRT18P36,
HOXC4, RGMA, RNU6-103P, LIPT1, AL161785.2, LPIN3, GLRX3, GRID2IP, AL391001.1, COMMD9, ENSG00000226032, PURB, AC104777.1, IGLV6-57, RN7SKP160, PTPRF, MTA2, ENSG00000275198, SMIM2-AS1, SUPT16H, HMGN1P32, PXYLP1, INAFM1, CD3E, IDNK,
PLCB1-IT1, AC096745.2, LOC100420680, ENSG00000229928, TRIM16L, ENSG00000254553, IFT20, SLBP, ENSG00000237955, PPP1R35-AS1, ALDH1A3-AS1, ASH2L, LSM12, ZNF527, IDH1-AS1, SLC30A10, METTL25, ENSG00000270228, RNA5SP346, RPS27AP9, FAM124A, RPL4P5, C11orf68, RALGAPB, COPZ1,
MREG, GVINP2, ENSG00000248222, GPD2, MIR3939, COPS2, NMBR, ACBD3, ENSG00000279538, CMC2, ENSG00000270711, CAPN1-AS1, SAP18, MCM3AP-AS1, NT5C, HROB, LINC00452, HSD17B11, PORCN, CIC, CCDC14, MRPL54, AL645939.4, ENSG00000283201, RRP1,
UBA6, ABCG2, CARD10, RAB9B, ENSG00000218617, H2BC9, RN7SL387P, ENSG00000231564, GABRB2, DEGS1, ENSG00000236790, ITGB1BP1, AP005482.2, PRPF38A, TMEM11, ENSG00000261147, ENSG00000233806, AC092295.1, ICMT, EFCAB6-DT, AC116036.2, HDAC4-AS1, IKZF4, MIR4307HG, SYTL2,
LITAF, LOC105372558, ENSG00000255835, RPS15AP30, SGO1, AC008655.2, MBD3, DHRS9, ENSG00000259115, RNU6-333P, ENSG00000236107, WDR24, DUSP26, ENSG00000280734, TUBB4A, AC004080.1, ENSG00000237585, RN7SKP123, NQO1-DT, GJA3, PROCR, ENSG00000167807, KAT7, SNORD1C, ATP13A5,
CFAP46, MAT2A, CLDN5, HERC4, GM2AP2, RGP1, MTPN, FHL2, TMEM245, CAP1, FADD, SCN8A, RPL21P26, ENSG00000251301, RBMY2JP, KIF1B, ZKSCAN3, MINK1, ELFN1, PPP1R2, RBL2, GRID1-AS1, ZNF123P, GNPTAB, AC009511.2,
VAX2, ENSG00000248515, ENSG00000231265, AC093620.1, S100A8, TJAP1, ACSS3, CALHM5, ADPRM, RASSF3, LINC01503, ENSG00000272693, P3H1, CD53, ENSG00000260007, SELENOW, IER5, DNAJC2, RHNO1, ENSG00000250409, LOC105378242, LOC284798, CLDN4, ENSG00000249755, LIG1,
AC025437.3, MIR4515, PSMA3-AS1, JMJD1C, AC133961.1, ENSG00000232953, SCOC, MYOZ3, ENSG00000227195, MYO1H, ENSG00000248156, ENSG00000279029, ENSG00000273571, RAB3IP-DT, TBX4, AC090679.2, ENSG00000274922, ADTRP, ENSG00000260766, PIF1, RGS14, DEFB123, BANK1, TCEAL9, ZNF582,
ENSG00000224505, SNORD101, CAPZA1, AC019118.2, GAS2L1P2, IFNA2, LINC03146, GRAMD4, ENSG00000176882, AC079313.2, RPS5, SEL1L, MYL10, ENSG00000269811, AL591222.1, MIR99AHG, AC073283.2, AAK1, FLT3, SLC1A1, MLXIP, AC211433.2, ZBTB41, MBL1P, STN1,
WNK3, ENSG00000253917, ICAM5, PSMG3, RBMS1, FBXO2, CHN1, TMEM150A, PPIF, ADA, SART3, RGL1, COPB2, CREB5, FURIN, SYNPO2, ITPKC, FGFR2, SCGB2B2, ARHGEF4-AS1, PPM1L, TINCR, HEIH, B3GAT3, GOLGA5,
SLC25A4, ENSG00000233487, NKILA, OR5B12, COBLL1, ADAMTS19, SETD6, AC008750.5, FBXL19-AS1, SNX6, RNU11, WFDC1, USP7-AS1, PPIA, TRBV13, ZFP57, TRAFD1, CNOT1, ENSG00000220725, LNX2, TREX2, CNBD1, ENSG00000259380, AP3D1, MRPL13,
FAM24B, EID1, ZBTB20-AS4, ZKSCAN1, ENSG00000249599, AL023881.1, CRYBB1, FBXO9, TSPAN3, SKOR1-AS1, LINC01902, TMPRSS11F, ENSG00000279993, KLHL11, ARHGEF7-AS2, SERGEF, MRPS15, ENSG00000279259, AGO2, CPSF1, CABIN1, RN7SKP256, ARHGAP20, SLC26A6, ENSG00000277981,
LOC101928796, RPS4Y1, LINC00574, ARMCX5-GPRASP2, AC120498.9, RND3, ENSG00000267518, LINC00160, BRIP1, AKAP10, IL2RA, AC022146.2, ENSG00000258285, TCAP, KRTAP5-14P, GFM2, GHR, ZSCAN5A, ENSG00000235101, ENSG00000259161, ENSG00000270269, ENSG00000279339, KARS1P1, STX10, CYP3A43,
ENSG00000232389, FOLR3, PODXL, ENSG00000278865, ELF2, RBM26, RPL23AP77, AC134312.4, DUS1L, ENSG00000214659, RN7SKP168, JAML, TRAF3, ENSG00000279691, CDK4, DECR2, POLG2, LOC124900400, ENSG00000255065, QSER1, ENSG00000271343, KAZN, CFAP107, PKD2, GLS,
SEPTIN7, AL021707.3, UBE4A, SOSTDC1, NDUFV3, LOC100130357, SEMA3F-AS1, TSPAN6, GABRB3, RERE, DTX3L, EIF4G1, DZIP1, MBL2, ENSG00000270598, ENSG00000242602, SLC51A, FRMD4A, IKZF3, CCDC124, LIPJ, TNK1, C21orf58, EPS8L3, CLIP4,
C17orf67, AC002470.1, UVSSA, NDUFS7, AC092941.2, UBQLN1, ATP8A2P2, LDLRAD3, TMEFF1, NELFA, FABP5P5, ZMAT3, ENSG00000236681, ENSG00000259595, TRIM6, SLC1A6, RIBC2, MBNL1-AS1, FPGT, RNA5SP245, EXOC6, NACAD, SLC9D1, ENSG00000276057, PSCA,
ACOXL, TMEM120B, LOC124901582, AC105105.1, CD109, PLEKHH1, PTCD3, HSD17B2, LOC105371083, RPL12P24, IFT88, SLC27A4, MME, DDX51, ENSG00000224436, RRP7BP, PNMA2, MIR4637, FAM186A, CENPVL3, SNHG10, ENSG00000279929, MEIS3, AC016526.4, SEC22A,
ENSG00000259285, LOC124902477, ENSG00000261821, TECR, RADIL, RIC3, ABCA9, JAM2, RASL11A, HJV, MIER3, NUDT6, CRLF1, ARPC2, BTBD19, RNA5SP465, GRIN2C, ZNF860, AC093496.1, LOC124904544, INO80E, ENSG00000125695, ITGAL, SETX, MOB3C,
PAX9, CLEC3B, ENSG00000260213, PISD, CCL28, NAT1, NMB, CMTM5, CRACR2B, ENSG00000244573, ENSG00000251131, SNRPA, ADAMTSL5, L1CAM, RSPH14, MIR142HG, KIN, AC073023.1, ENSG00000267191, AGAP6, XPOTP1, PIK3R6, BUB3, ENSG00000270997, ADAM9,
CEBPA, ZNFX1, SNRPD3, MIR4690, HARS2, PROZ, AC007496.1, LOC124902534, ENSG00000178596, SNORA24, RPS7P1, HNRNPF, RABEPK, PLEKHM1P1, SYT13, C1orf21-DT, ENSG00000254791, TCF7, RNU6-1233P, RPRM, CSF2RB, ENSG00000259929, AC073610.2, ENSG00000234102, RDH11,
SEC16A, ECHDC2, C9, ENSG00000259685, HPSE, ENSG00000250496, EEF1A1, ENSG00000280354, USP20, RASSF6, ENSG00000271002, FERMT2, NIM1K, NOSIP, ELF4, ENSG00000245904, ENSG00000259164, CERS6, MTM1, SPRR1B, BRICD5, SNORD54, MIR582, TTC1, CADPS,
COX5B, IFI35, APH1B, AC104071.1, ENSG00000229122, EEIG2, WAPL, SNORD28, ALK, ZNF268, DDX42, HS3ST4, LINC00383, MTMR4, SH3RF2, AC009812.1, PHTF1, ZNF30, DTL, SCYL2, RPS26P24, MTND5P1, CPLX2, GIGYF2, UGT2A3,
RNU6-433P, ENSG00000257830, AC025766.1, OXNAD1, RNU6ATAC15P, LOC100419293, FBLN1, MFSD12, WDHD1, HOXA11-AS, PIGN, NTAN1P3, ZCCHC3, H2BC12, TECPR1, CEP83-DT, LNCOC1, TNFRSF10B, RSL1D1, SNORA65, KDELR1, ENSG00000256465, ITGB2, SLC7A6, ENSG00000275437,
ZWINT, LOC100505942, SPRYD7, GPALPP1, AC093763.1, THRAP3, SERINC2, ANKRD31, AC105020.6, AC107958.3, ENSG00000278643, ENSG00000237525, H4C13, RAD51B, RNU6ATAC42P, AC005520.5, IDH1, AL355303.1, LOC124900370, COBL, TFPI2, GCLM, TBPL2, ENSG00000279294, SHTN1,
ENSG00000267990, PDIA3, UGT2B4, AC005786.2, RNU6-990P, ENSG00000272410, BCAS2, FADS2, CYB561A3, NRBP2, RAB7A, FSCN2, ENSG00000261202, CTNNA2, REM2, STARD9, CD200R1L, NATD1, DCUN1D4, ANKRD40, WASF1, RITA1, ENSG00000259918, HSPBAP1, LOC105370802,
KRT1, ANKRD2, ERVE-5, ENSG00000249096, ZNF691-DT, RSPO1, ENSG00000241754, ENSG00000227959, TNFRSF11A, SLC22A31, CSF3R, ANKS1B, RPS20P29, FSTL4, AL137026.1, ZNF274, ENSG00000279140, PSPN, NUDT14, AC026495.1, CREB3L1, MAP2K5, ENSG00000226435, ILDR1, OXA1L-DT,
SELPLG, CCSAP, CHST11, CNST, H2AC16, RBX1, TAGLN2, ENSG00000253244, MED27, LPIN1, ITGA2B, PCDH12, GPATCH8, STX3, PNMT, ENSG00000280194, MYO9B, AC022400.4, ENSG00000249565, NPC2, RRAGC-DT, SPATA46, LATS1, AC010654.1, ENSG00000272896,
LIF-AS2, ENSG00000235945, CIMIP1, TPD52L1, ENSG00000279631, ENSG00000280852, PRICKLE4, TMEM11-DT, DLK2, ENSG00000267335, ENSG00000259573, BECN1, HCCS-DT, MT-TS1, ENSG00000255872, PPIP5K2, DDX21, TTC27, TBC1D8-AS1, WASHC5, FGG, AL807740.1, PLEKHN1, FXYD7, VPS37B,
RGL3, PTPN22, XPNPEP2, ADAM15, DYNC2LI1, PITPNC1, ENSG00000244247, KCNIP2-AS1, LOC124904546, RUSC1-AS1, ENSG00000230647, KRT19, RAB10, AC010997.5, SNORD15A, SNORD99, MIR642B, ENSG00000231622, LINC02990, NCK1-DT, RPL18, EIF2S2, CRX, RABGAP1L-DT, KRIT1,
PCDHB11, MIR6080, DPYS, CDC42BPB, AC069257.1, AC026391.1, TAF3, RNA5SP146, ENSG00000250258, SDHD, GTF2A1-AS1, RNU6-481P, ENSG00000279430, THRB, RAB3IL1, TXNDC17, MIR4453HG, HSPB2, DPYSL2, SFPQ, RAPGEF5, RTP5, MGAT4B, ATG10, LINC01215,
CPSF6, RBM33, ENSG00000254635, TNFAIP3, SLC29A1, LOC100287808, PSMC3IP, AC005288.1, SCGB2A1, CRNKL1, ACE2-DT, ANKRD44, B3GNT2, GPR141, SIGMAR1, CBY3, NKD1, ZNF799, ENSG00000217862, AC007996.1, NDUFAF1, TMEM132B, ENSG00000269237, LOC124900236, LOC124905716,
PRPF6, IFT25, FGD2, STAT5B, LYRM7, MSX2, KIF4A, LOC124900177, C19orf81, ZFP91, NAV2-AS3, AP001172.2, RALYL, RNA5SP120, PSPH, PEX11A, AC022113.1, ANK2, DENND2A, RNU2-51P, AC239800.2, GPX2, LIN52, ENSG00000259699, LRIG3-DT,
MIR4752, LINC01549, ENSG00000278400, ERMN, UBE3B, DUSP16, TUBB8P2, ENSG00000257488, LOC100506551, LRIG3, LINC02908, FAM156A, AL355482.1, NHEJ1, LINC02710, IL13RA1, AC013451.2, LINC02171, MKRN2OS, ARHGAP15, AC026202.2, FGFR3P6, GDPD1, MAP3K20, SUMO2P19,
INO80C, ERGIC2, AL596247.1, TRPC4AP, SPOPL, PTGR1, FAM66B, ENSG00000233236, RNA5SP384, AC010776.3, ENSG00000275839, WDR73, LOC101927358, MISO1, AL136172.1, EIF3A, TFF3, RNU1-89P, HOTAIRM1, FAM194C, CCDC77, PHF23, OPHN1, INO80B, AP000911.1,
RNU2-31P, MIR130AHG, TUSC3, IRAK2, CDC40, ERCC1, RRAD, RPL39, OR2H4P, AHSG, AC079447.1, RN7SKP295, LOC105370906, KIF23, RN7SL75P, ABCB8, AC108482.1, MRTO4, RNA5SP486, ADH4, LINC01933, FCRLA, AGBL5, DLGAP5, PRPF39,
ZBTB2, CYSRT1, CCDC91, ENSG00000256378, ENSG00000223797, PAIP2B, LINC01567, DRAM2, EIF4EBP1, ENSG00000231643, ZNF33A, ZNF559, SNORA17B, CAMTA1, RPS26P9, BCL6, RMDN3, TTF1, TRAF3IP3, FAXC, ENSG00000256646, RN7SL237P, PMEL, ENSG00000237754, PGBD5,
ENSG00000229167, NEK9, RPLP1, MIR708, AC013546.1, IRX3, VPS13B, ENSG00000237137, ENSG00000230953, BPNT2, LINC00327, SFT2D1, AC023302.1, LINC01285, ENSG00000214465, PTPN11, ENSG00000279431, AC020765.2, SPON1, HS1BP3, POLI, CELSR3, HSPE1-MOB4, LNPK, NTNG2,
RAB6A, ENSG00000237436, B4GALT6, BHLHE41, DNM2, SLC2A8, CCDC32, ENSG00000214210, ENSG00000106540, HMGN2, CARD19, THBS3-AS1, SPMIP4, ENSG00000231856, RNU7-27P, ELL3, ENSG00000186152, SEMA4F, SLC25A42, CERT1, MED14, SULT1C4, SARNP, TYW1, AC004023.1,
DESI2, ARRDC1, MIR3619, SUGT1P4-STRA6LP-CCDC180, NICOL1, ZNF541, AL358790.1, NKPD1, ENSG00000239254, HIPK1, ENSG00000267426, GLT8D1, AC087518.1, IGF2R, LINC01102, ASTILCS, ENSG00000145979, SPDYC, PACRG, LRCH3, ENSG00000280417, TRAPPC3, DVL3, ST3GAL1, VAV3-AS1,
AL355297.2, SBSN, LNCATV, SSBP1, KBTBD6-DT, MACIR, GTF2H2C, BIRC2, CD48, GNG8, MLH3, RNVU1-22, AC142472.1, MIR4281, IFT81, BMP5, PARP16, LINC00479, MIR4692, FRG1BP, B4GALT2, SNAP91, ENSG00000258474, MSH3, EGLN3,
MIR4477A, GRPEL1, ZNF106, TMEM18-DT, TRNP1, DPPA4, AJUBA, KATNIP, TTC36-AS1, CEP15, SNHG20, PSMB8, STAM-DT, RNU5A-5P, FIS1, ENSG00000215124, TRIM39, CD1C, UBALD1, AKR1E2, CSF1R, MICALL2, TBC1D2B, ENSG00000254091, CADM2,
APBB1, MAK16, GFRA3, C3orf62, AC015688.6, PLK5, SNORD96A, ENSG00000249006, ZEB1, ENSG00000259080, ENSG00000278404, FAM161B, TBC1D14, ENSG00000238266, OIP5-AS1, FEM1C, ZBTB14, AC008735.1, GUCY1A1, REG4, PSMB3, SPINK2, BEND4, PRDM11, EPS8L2,
ENSG00000220924, GPRIN1, BCAP29, POU6F2, ENSG00000233098, PPIE, LRRC31, GFER, MIMT1, CEBPG, ENSG00000267395, BIRC5, MSL3P1, SNORD3P1, PITPNB, MIR4729, LINC03021, ADCY5, SOWAHA, RORB, AL132801.1, FGF11, AC027279.1, IGFN1, SAP30BP,
RPS26, ARHGAP29-AS1, CPB2-AS1, ENSG00000223419, LAMP2, SLC44A3-AS1, AC126118.1, AC009630.2, ALG1L9P, MSMO1, ENSG00000219039, FGA, MIR23A, PDE11A, CZIB, AC137936.1, ENSG00000242736, GPX4, AL358334.1, AL122023.1, DNAJC6, BMP4, RPS26P30, PSME3, AC145207.7,
TPD52L2, PABPC1, ZBTB25, TERF2, BCKDHB, ENSG00000214559, TAF9, NUAK1, Z95114.4, ENSG00000248958, HRH1, TRPV1, LOC105369187, RPS27P26, RPS18P1, TLX1, ENSG00000273595, AC130343.2, ENSG00000275630, ENSG00000240790, PFDN6, IL11RA, IFI27, ELAVL4, FAM53A,
SDR39U1, DHRS7, NUMA1, AC093702.1, ENSG00000256206, SLAMF6, ENSG00000227492, IL4R, AL034428.1, AC103702.1, ENSG00000258658, CABP7, AC026726.1, ENSG00000278993, MIR4472-2, FAUP4, MC3R, SRF, LOC101927572, LINC02193, CMC1, PNKP, CPNE5, MIR4489, FGD5,
RPL31P49, RHOBTB3, ENSG00000253355, LOC101929609, CES3, NOSTRIN, EPHA2, RNA5SP307, CDK6-AS1, ENSG00000228702, TRPC6P10, PLAA, INTS1, FBXO30, PABIR3, AC012368.1, AC025946.1, HPS3, RAP2B, AIRIM, AC026780.2, SLC35D4, POLR2D, RPL21P7, NR4A3,
LINC02863, LMBRD2, ENSG00000243518, MCC, ZNF256, AC005323.1, REXO4, RPL19P1, UBE2C, ENSG00000228141, AL031123.2, FGR, NDUFA6-DT, N4BP1, OFD1, ENSG00000269588, DAD1, AL590787.1, P3H4, L1TD1, JDP2, AAAS, ZSWIM9, ZNF121, LRRC32,
TMEM38BP1, FBXL20, RNF43, MIR6779, PNN-AS1, RWDD4, MRPL58, ENSG00000275689, ADAM19, ENSG00000260714, MIR519E, ENSG00000205822, SPSB3, NXN, TGS1, PIEZO2, AC022966.1, AC048344.4, ATF2, RECQL, ENSG00000244331, KCNN2, B3GNT3, COL6A4P1, TRIM5,
FKBPL, ENSG00000174403, ABCC11, NCAPGP2, FHAD1, IPO7, HIC1, FTO, RPL7P24, ENSG00000237373, KLHDC10, MYORG, SACM1L, RAD54L, ENSG00000250906, ENSG00000275294, AP000350.5, FBXW4, SPRED1, AC008760.2, CDK9, BCAR3, ERCC3, SUMO2, AL445309.1,
SLA2, ASPSCR1, MIR548P, FPGT-TNNI3K, RRM1, LMO1, MYOM2, NPR3, CHORDC1, TMEM87A, ERBB4, ZNF827, CDCA5, CDCA7, SNORD116-11, ENSG00000250313, PRKAR1A, CTNS, SLC38A7, TRGC2, CYB5R1, RORA-AS1, PLXNC1, RAB4A-AS1, CHAC1,
AP003501.1, INTS6L, C6orf141, LOC100419784, FCER1G, CRKL, ACKR2, ENSG00000231005, ENSG00000227671, HMGB1P43, ENSG00000229492, NDST2, NSMF, LINC00473, PFAS, ODC1, C10orf143, PICK1, RPL36AP48, ENSG00000223006, PITPNM1, NIFK, NCF4, SMAP2, RMI2,
ENSG00000272931, CDR2, GPAM, STRAP, GXYLT2, PLCB2, IPMK, PDXK, APOF, SDF4, EXOC5, AL589765.5, UBALD2, RNU6-1115P, ENSG00000232633, YAP1-DT, AP001107.4, AC099524.1, ELFN2, MAST3, AC016556.1, ENSG00000274934, GBP1, AC005614.1, RPS19P1,
COL6A3, AC007493.2, VN1R21P, LINC03040, ENSG00000261595, ST8SIA3, TSPAN7, ENSG00000253771, PORCN-DT, SLC49A4, TIMM50, PHKG2, ZSCAN25, DDA1, APOBEC1, PTOV1-AS1, ATP2B1, AC008525.2, DERA, SEC24B-AS1, ARL14EPP1, COLCA1, AC011481.1, LINC00540, EPB41L2,
TNS2, FHIP1A, VIM, PLAC1, UNC13A, MIR5089, BFSP2, MPV17L2, AC010487.3, YBX1, SSR3, GFRA2, LINC00852, MTMR8, ZNF606, CD101, AC006115.1, ENSG00000271666, ENSG00000204529, RC3H1-DT, LINC02980, SH2D3A, PTMS, C17orf78, ENSG00000230641,
PRDX1, TBCB, TTF2, AC023906.3, ENSG00000225205, ATF1, IQCH, MED13L, ENSG00000229947, TMEM106B, ANKRD55, LINC02453, LCA5L, CREBBP, IFT54, SLC24A4, SNORD70B, CCR1, SAR1A, ENSG00000253798, ENSG00000278896, AL157904.1, PAFAH1B1, MTRF1, BMP2K-DT,
ENSG00000166272, TFR2, ENSG00000199730, H2AC10P, RNA5SP243, ENSG00000244720, PITX2, MOSPD2, ATP23, B3GALT9, LOC124902105, SNX10, VWA3B, C18orf54, PKNOX2-DT, CCDC174, LRRTM4-AS1, BATF3, SDAD1, G3BP1, ZNF326, ACAA1, ENSG00000201458, UEVLD, NACA,
CCDC60, FOXL2NB, GABRR1, TIPARP, AC087752.3, TIPIN, RN7SL800P, ENTREP1, PARP12, MTCYBP27, PDZRN3-AS1, RNA5SP440, ENSG00000260498, C2CD2, ADM5, AC015849.2, MIR1271, ZNF77, ENSG00000236394, ENSG00000260992, RRP8, HIBADH, ENSG00000261067, SCD, RNU6-1264P,
PALB2, IRF1, ENSG00000278973, ZBTB42, C17orf114, AC073957.1, CLASP1, ENSG00000253227, ZNF234, AL355810.1, ASXL3, TMEM186, ENSG00000212994, ZNF793, EPHA8, TYMP, ENSG00000225447, ENSG00000234477, KIF6, MIR1538, ST6GALNAC6-1, TIMP1, SLC7A1, LOC124904039, C11orf96,
VAT1L, AP001790.1, WWTR1-AS1, NCK1, BAG6, ENSG00000233547, FAM151AP1, ENSG00000258325, RPL21P64, UBE2L5, AL359979.1, ENSG00000188365, SPTBN1, CCND2, VPS26BP1, UBTF, ZNF561-AS1, NLRC5, IHO1, CDK16, ENSG00000257195, AC011462.3, AL139424.1, RPS19, RMI1,
S100A4, ENSG00000267852, DIAPH3-AS1, MIR5590, LINC01884, RN7SL110P, ZNF354B, ARHGEF37, FDFT1, ENSG00000204709, MFAP4, ZNF892, ENSG00000280110, AC020558.1, TBL1X, ANKRD66, TBC1D2, CAV2-DT, AL354861.3, CDK15, SELENOM, B3GALNT2, LOC105372738, TMEM79, ENSG00000282527,
ZSCAN18, IGLV2-8, H2BC17, RHBDD3, ANKRD29, SRP54, ZNF878, NXF1, GATAD2B, ALPK1, MIR4456, CELA2A, ENSG00000221990, ENSG00000267708, MIDN, ADGRA1, ENSG00000274381, HTRA2, AL691482.3, CHMP1A, TPTEP1, DLX5, PLD2, ENSG00000256248, LINC02674,
AC127024.5, TRIM47, RNA5SP442, ENSG00000257643, PPM1F, KRT222, CES4A, AC105094.1, ENSG00000238220, COPS4, COPS7B, PLEKHA8, ENSG00000276528, RNA5SP60, LACC1, PAQR3, MIR518F, AKT3-IT1, PRKACB, ZSCAN10, LSM6, TMEM30CP, BIN2P2, NPL, TRAIP,
ENSG00000184414, ESRP2, PLEKHA1, ENSG00000282728, EIF4E2, MEST, FGF6, ZNF544, MT1F, LINC02098, MIR5708, SCAF4, QDPR, GPRIN2, IL3, GHDC, RNA5SP206, RNU4-9P, ENSG00000219928, CITED4, HHATL-AS1, IGLV3-12, CYTH3, ENSG00000215440, ENSG00000272692,
PRPH, AC027796.5, DBF4, TMEM98, WBP11, RN7SL535P, ENSG00000277752, TPRG1L, ENSG00000201066, HEATR5A, SNORD50B, CSRP1-AS1, ABCB1, PSPHP1, SAXO4, MRPL27, ENSG00000251062, ZBED11, MIR1302-3, ENSG00000267402, LOC105371240, ENSG00000256044, STAC2, ENSG00000279114, TAB1,
ENSG00000228201, AC239868.3, XDH, CDC42EP3, RN7SL68P, MZT1, MEP1A, CRPPA, PCED1A, IFT70A, ENSG00000231808, ENSG00000248121, ENSG00000188280, DHX40, ENSG00000270495, CHMP1B, KRT77, ENSG00000237276, TRBV6-1, GPS2, RGS17, RIOK2, MOCS2, DSCC1, RNU6-1158P,
NCBP1, RWDD2A, ENSG00000269321, AC068643.1, CCDC186, ARHGEF9, MTHFR, ENSG00000281162, VAPB, C12orf42, CHADL, MOK, ADCY3, TSPAN17, GPR137, RAB5A, AL031651.2, NSMCE2, AC084876.1, HS2ST1, PHF20L1, SYTL1, GALNT7-DT, SSBP3, TK1,
GTPBP4, LITAFD, AP002761.4, ENSG00000261092, GCNT2P1, SERPING1, LINC02075, APLP1, AC006076.1, TMEM38B, HLA-F, ENSG00000254887, BRD3, CHAD, LTB4R2, ENSG00000254760, ATXN7L2, ITPK1, ZC2HC1A, ZNF76, AP1B1, OSTN, C8orf44, LOC105371430, CSRP1,
TRAF3IP2-AS1, AL031716.1, TPH1, ENSG00000212127, ENSG00000257985, TRGV2, GPHN, TAS2R1, RRAGD, MRPL18, LOC105370489, HSPA1A, ENSG00000231991, TMEM51, TRANK1, GADD45A, PRR5, MAP2K7, PKD1, CACNB2, ENSG00000280157, SEC14L5, SMBD1P, ENSG00000254779, TMEM190,
CD63, PKP3, ENSG00000223812, NUTM2A-AS1, GATD1-DT, SYNPR, JPT2, IMPDH1, NOS3, MGC12916, PDGFD, USP50, BTG2, EIF4E, CRYZL1, TRAM2, ENSG00000283155, ENSG00000230585, VHL, MYO18A, FCER2, KARS1, NF2, LINC00316, CCDC89,
PHACTR4, EPN2-AS1, CYMP, SPICP4, ATP8B3, MIR548AC, PRECSIT, EPHA5-AS1, EIF2B5, PSMD14-DT, TTC38, RPL21P25, SLC39A13, AL162713.1, CCDC127, PTPA, ZNF606-AS1, MIR4428, EIF3D, PATZ1, MAMDC4, ENSG00000223635, RAP2A, SCG5, PPP4R3B,
F8, PDCD6IP-DT, NFIC, SLF2, FANCD2OS, LZTFL1, AC005332.4, SS18L2, CEP85L, ENSG00000240875, KTI12, RN7SL215P, NPLOC4, POU6F1, ELOA, SPESP1, ENSG00000272601, ZNF302, CLDN9, HYAL4, MRPL2, NFATC4, CCDC13, UGP2, MAP1LC3B,
TAF1D, LINC02712, PXMP2, CXCR5, MBNL3, ENSG00000233396, AFG3L1P, KCNIP1, DCAF4, OR13A1, DHX16, COMMD3, CYB5B, AC006213.2, ELN-AS1, ENSG00000281348, WBP4, EXO5, RIPOR3, ENSG00000242759, BARHL1, CTBS, ADNP2, VPS13D, B3GNT5,
RBM10, ENSG00000224856, ENSG00000280302, RRP36, AIRE, SPAG16, MAPKAPK5-AS1, LGALS3BP, LOC102546299, FSBP, EPS15L1, GDF5, CNGA4, TRIM33, RFC5, RNF157, RNU7-127P, MC4R, SRR, MYCBPAP, ENSG00000228014, AC245014.1, TALDO1, MIR574, KIAA0825,
TRAPPC12, TRMT44, RHOT1, THAP2, CDKL4, ENSG00000280277, SSU72-AS1, CRYZ, LCA5, CTCF, ZNF763, ENSG00000234419, RN7SL546P, AC015726.2, NPW, CBX8, OTUD4, AC026191.1, SYNGAP1, AC023034.1, TRIM17, ZBTB49, RNU4-89P, GINS4, ENSG00000264545,
NPTN, TTC4, HMGCS1, ENSG00000258957, CCDC102A, RRS1, ATP6V0E2, RN7SL771P, ENSG00000233885, PTER, AP003174.1, SH3PXD2B, NID1, ANO3, AC069213.1, PLA2G4E-AS1, ZNF18, ZBTB7C, EML5, IFNAR2-IL10RB, ENSG00000214178, COL2A1, MATR3, AC084357.2, EXOC3,
RNU7-156P, TRAJ56, HRK, ENSG00000279660, LINC01816, LINC01944, ARHGAP19-SLIT1, RNU6-494P, MRPL53P1, CLIC3, PPCS, ENSG00000226330, CDKN2C, AC091179.1, UHRF2, ZNF260, ACTL6B, ENSG00000233848, RPA3, CNTN4, CYTOR, HINT1, LONP1, TBX21, LINC02205,
SLC25A33, ITGA3, BET1, CASZ1, SLC28A2-AS1, CHMP2A, RILPL2, ENSG00000263307, AL355102.3, CEACAM21, CUEDC1, CFAP100, ENSG00000280295, CCDC28A-AS1, RPL5, TOP3A, NDUFS1, ENSG00000280312, MAPRE1, DNAJC9, ABHD1, PARP4, ASNS, RPS4XP16, NMU,
ENSG00000280406, PTPN14, ENSG00000224311, COX7C, MVP, KRT18P64, TAL1, ATG5, ENSG00000253413, AL133467.2, AC113133.1, ENSG00000272104, MSH2, C17orf75, CYP4F22, AC021678.2, HHAT, PAMR1, ENSG00000266190, ENSG00000250357, MMD, PTP4A2, RN7SL187P, RNF144B, DCAF12,
NCAM1, AL358781.1, PTGER3, LINC01140, AC117500.3, CCDC38, KIF7, PSMG1, PIGS, ENSG00000133961, CSF2, KRTAP13-1, CNOT7, RNU6-547P, APOL2, RMP24, MAN1B1-DT, AC011726.3, ENSG00000232912, PINX1, HOXA9, PIK3C3, FBXL9P, AL450267.1, GCSAML,
ZNF486, NEUID, NOP58, TPCN2, MIR3190, ATP6V0C, MIR8059, ZNF281, MIEF1, NALCN-AS1, ENSG00000266858, MIR4706, KRTCAP3, ENSG00000258101, BEAN1-AS1, NET1, NCLN, ABCD3, FRMD3, STC1, ENSG00000244255, ESAM-AS1, MDC1, CGN, AP001005.3,
NARF, PPP1R26, AC010503.2, ENSG00000187812, ENSG00000254333, ZNF143, ZNF426, C8orf89, SBF2, FAM170B-AS1, ENSG00000260170, CDC27, ANKLE1, STMN4, ATP5MGL, PTTG1P2, CASC2, SALL1, ENSG00000250349, RMC1, NOCT, MYOG, GCK, ZNF267, TTC5,
PHLDA2, KIAA1614-AS1, ENSG00000270889, GLA, TSC2, ENSG00000239569, ZDHHC12, GFUS, COASY, TNFRSF1A, ZNF132, FAM229A, AC025257.1, ZNF511, ULK4, CHST10, EFCAB8, RNY1P6, STIM2, MIR4477B, AL161669.1, AL390816.1, H1-4, RNF31, DPPA4P2,
ENSG00000258404, ENSG00000277108, GIMAP4, EPG5, MIR4733HG, UQCRC1, IGHA2, RNA5SP21, ENSG00000236514, PIK3CA-DT, LINC02256, LOC124900562, VAV3, KRT89P, SLC6A16, ENSG00000214533, ENSG00000255236, ENSG00000273796, NAB1, KATNB1, KRT8, SDHAF1, CEPT1, ENSG00000269755, CACNG4,
SNN, UBAC1, TSGA10, AC026202.3, AC023389.1, MIR5787, GMEB2, SMPD2, RBM12B-DT, S100A1, AP2S1, LRR1, ARHGAP8, RPSAP33, PSMB1, FLT3LG, GNAO1-DT, SDSL, P4HA2, AC078795.3, ALDH6A1, PYGM, GNL1, NIPAL3, MED9,
RC3H1, CHM, MYL11, ZNF230-DT, AKAP1-DT, ENSG00000280247, KXD1, HMX3, LOC107986837, ENSG00000249189, ERICH2, FASTKD4, RAD50, SLFN12, ENSG00000267184, AC106028.2, ZC3H14, HMG20B, DNASE1L3, ETAA1, ENSG00000259943, ZCCHC17, ZBTB3, PITHD1, KDELR3,
MIR30A, GCDH, RPL12P5, EN2, CRIP3, C1QB, RPL21P57, RBM39, ILF3-DT, ING2-DT, AC008438.2, IDI1, NUDT16-DT, RNA5SP463, LHX9, MOSPD1, SELENOT, LINC01970, PTPRB, CUX2, AL513165.1, MIR3181, ENSG00000260669, ENSG00000258829, SLC48A1,
ENSG00000236056, ADPRH, RAD51C, LOC101926956, ENSG00000280178, LINC02652, KRTAP2-5P, DSN1, ENSG00000267475, AC137579.2, C2CD5, ENSG00000279604, GTF2B, RNU4-41P, RDH13, AC073657.1, TAMALIN, ZNF391, APBB1IP, SYN3, NUP205, GLRX2, COPA, BPHL, ENSG00000239995,
AC127002.2, MIR6863, ENSG00000259409, NIPSNAP1, ENSG00000280778, SLC31A1, AP006621.1, PIGK, RAB11B-AS1, LINC01194, LPCAT3, CFAP20DC, ENSG00000259579, SNORD14C, ENSG00000233937, AP000265.1, ENSG00000236797, ENSG00000236182, SPSB1, CHD2, PLA2G4B, IGDCC3, ENSG00000231378, RC3H2, AF107885.2,
RPS15AP18, CMKLR2, ENSG00000227175, FER, INTS6, LINC00662, PLIN4, CIPC, RBIS, LYSMD4, ATP6V1H, DOK7, SNORD4A, INHBE, ENSG00000253852, ARL1, ARMH4, CCDC40, RNA5S12, PRDM8, AC093725.2, EXTL2, USP36, MIR8089, ENSG00000253340,
ENPP7, ENSG00000279696, ZSCAN2, KRTAP16-1, TNKS2-DT, PPM1N, AL592146.1, S100A5, ASAH1, TRIM59-IFT80, MED21, CST7, FBXL7, LINC02563, EZR-AS1, TMEM129, MAP6, AL035420.3, BAALC, ABCC5-AS1, RPL7P39, EFHD2, RNU6-534P, HES5, CCSER1,
MAN2A1, ZNF667-AS1, PRICKLE1, MIR5589, DNAJC3-DT, C6orf47, TTLL12, AC138761.2, IL15, RN7SKP116, HAUS5-DT, ZNF462, MDH1, ENSG00000272647, RNU6-572P, TPK1, ENSG00000233483, RASSF7, ENSG00000279813, RNU7-20P, CES1, ARHGAP40, ENSG00000256950, AL022313.3, NUP98,
AC006974.1, RNA5SP439, INTU, ENSG00000279699, PTMA, PKDCC, ENSG00000273734, ENSG00000173867, RNA5SP107, ZSCAN20, MT-TF, RCC2P4, GID4, PRNCR1, GPR65, MAT2B, ENSG00000283635, LINC02552, INPP5K, TIAL1, PGM5, ZNF566, NECAB3, APOL6, ICA1,
CKAP2, CCDC149, WDR37, ABCD2, ENSG00000260521, RRN3P1, LINC02083, TES, SCAMP2, STRN4, VPS52, GPR156, AL353708.1, AL161752.1, SDAD1P1, LENG8, NUDT16L1, ENSG00000228404, ENSG00000236474, ZNF550, PIKFYVE, RN7SKP179, ARMCX2, CNOT12, TBX10,
KCNH1, FANCB, LINC00706, ENSG00000255254, ENSG00000281938, STX5-DT, GAPDH, STARD6, ENSG00000270405, SAR1B, MTHFS, ENSG00000229093, ENSG00000254010, AL157955.1, SLIT2, RNY3P15, RPL9P14, AP001412.1, TADA2A, CDKN2AIP, RN7SKP49, LGALS3, TAB3, ENSG00000238045, LSM11,
TRIM15, AC026356.1, SNORA24B, MRPL43, LILRB3, Z97653.1, RPL19, AC104393.1, RORA, PCOLCE-AS1, NCOA2, CHSY1, SUPT3H, DNAJC30, ARRDC4, MED11, ZNF787, ATP5MK, POU2AF3, ENSG00000226881, KIF20A, AL117350.1, ENSG00000273270, SPTLC2, BTN3A1,
AP002383.2, GCH1, AC087289.2, RN7SKP239, ST8SIA1, TM6SF2, PADI4, TRIM40, SLC35C1, OR1F2P, SRRM2, LOC124904795, RPL7L1P21, RNA5SP74, MRGPRX2, PRAME-AS, HEXB, CENPH, PALD1, NEK2-DT, ENSG00000230155, H2AC6, CNTROB, PEX2, ENSG00000268889,
STX5, ENSG00000278330, AL133551.1, ENSG00000274430, CEL, TMEM170A, VPS50, LOXL2, RABEP1, ENSG00000255508, IGKV1-27, ENSG00000273257, SPATA7, EPHB1, ALLC, ENSG00000213486, ZNF567, BCAS4, CHD8, SAMSN1, ZNF510, PLPP5, TMEM87B, LINC01020, LINC00242,
PABIR1, ZNF713, AC027031.2, KIR3DL3, AP001021.2, NMT2, DRC1, ENSG00000255666, SPTA1, MFN1, QARS1, ENSG00000226440, MUCL3, UGT2A2, PLAC8, GLYATL1-AS1, SYT11, AL118558.3, CATSPERE, LOC100506235, ENSG00000174495, NTAN1, SNORA71E, AEBP2, LINC00877,
ENSG00000259564, AGBL1, HSPA12A, TOLLIP-DT, MCRIP2, LINC01774, ENSG00000256566, ZNF865, LIFR-AS1, XTBD1, AC087235.2, LOC105372244, SPATA21, ENSG00000259348, LOC124900275, LIMS2, LINC00960, ENSG00000224467, MIR7-3HG, LINC02728, CSP2, ENSG00000265061, ENSG00000230555, AL161729.1, ENSG00000249494,
SPOCK1, RPL17, EPHX1, NCOA6, AC015795.1, PUS7, INTS7, EP300, ENSG00000256189, SCARNA13, SNX16, SCGB2A2, AK6, AC005379.1, ENSG00000250299, GOSR2, FOXJ3, LINC00189, RNPS1, ENSG00000279161, COL5A1, FBXO4, LINC02839, LINC03064, KY,
RNF186, RP1L1, CA9, SMC2, SNHG26, PREX1, CFAP276, NUFIP2, CIT, ENSG00000279034, DCTN6-DT, AIMP2, ELOVL5, FOXL1, ENSG00000256502, TRIM41, RNU6-287P, PTRHD1, POFUT4, SLC22A23, CUTALP, CFAP68, TPM4, ENSG00000236936, GPC6,
AC004156.1, SLC25A53, ENSG00000243193, MIR138-1, PRPS1, DIAPH3, EPB41, ARHGEF26-AS1, FXYD6P3, COG2, AC093423.2, RPL36P1, AL049648.1, AC011445.2, ZNF639, MON1A, JSRP1, THAP3, SBNO1-AS1, MOCOS, ENSG00000259467, ZNF699, MOSPD3, RNU5A-3P, ZNF8-DT,
BTN3A3, MPLKIP, ENSG00000229120, KLHL32, RPS2P36, TMEM14C, DGKZ, ZNF778-DT, RNU6-794P, RCSD1, KDM2A, LINC02560, ENSG00000279775, TIMM22, GIPC3, AC022784.2, C2orf15, IL2RB, ISL1, ZNF660, SAA4, ENSG00000229886, DMAC2L, GATM, ENSG00000279227,
LOC124903931, APOBEC3A, AGAP3, SART1, TRIM42, CCNO-DT, EVX1, LILRA1, MAMDC2, AC135507.1, PSME3IP1, MXD1, SMG8, CCDC39-AS1, SPO11, ZNF578, RPA1, HSPD1, AC022150.1, STX16, MED7, CCDC93, TEN1, GRHPR, LINC01431

Factor: KDM1A (lysine demethylase 1A)
